Gene list: NADP binding (GO:0050661)
Species: Danio rerio
Database: FishEnrichr library GO Molecular Function 2018
Set type: genes annotated to a Gene Ontology molecular function

Genes (12):
- qdprb.4 (quinoid dihydropteridine reductase b, tandem duplicate 4)
- nnt (nicotinamide nucleotide transhydrogenase)
- qdprb.1 (quinoid dihydropteridine reductase b, tandem duplicate 1)
- nnt2 (nicotinamide nucleotide transhydrogenase 2)
- dhcr7 (7-dehydrocholesterol reductase)
- ovca2 (OVCA2 serine hydrolase domain containing)
- qdprb.2 (quinoid dihydropteridine reductase b, tandem duplicate 2)
- zgc:153031 (zgc:153031)
- cryz (crystallin, zeta (quinone reductase))
- qdpra (quinoid dihydropteridine reductase a)
- gmds (GDP-mannose 4,6-dehydratase)
- dhfr (dihydrofolate reductase)
